# Arterial Occlusive Diseases

Organism: Homo sapiens
Source: Harmonizome dataset CTD Gene-Disease Associations
Set type: disease
Association: gene-disease associations by manual literature curation
Measurement: association by literature curation

Genes (53):
ZC3H12A, PLAT, PLAU, F2, IL6, BDNF, FOS, FGF2, SERPINC1, GSTP1, FAS, AKT1, NFKBIA, TNF, JUN, PTK2, CASP3, NR1I2, PROC, PDIA4, PRKCZ, MAPK3, MAPK7, BTG2, CYP3A4,
MAPK14, CAMK2A, ABHD4, CITED2, VEGFA, TMSB4X, CCN2, TP53, LGALS3BP, GJA1, CLU, NINJ1, RND2, CALR, RGS2, MAPK1, ABCB1, CSNK2A1, DUSP1, RBM17, ID4, CYP1A2, EGR1, CDKN1A, CFLAR,
CYP3A5, MMP9, CCND3

Link: http://ctdbase.org/detail.go?type=disease&acc=MESH:D001157
